Organism: Schizosaccharomyces pombe
Source: PomBase single-locus phenotype annotations

Genes whose perturbation gives this phenotype (5):
- cig2 (G1/S-specific B-type cyclin Cig2): cig2delta (deletion, transcript expression level) PMID:7909513
- rrn7 (RNA polymerase I general transcription initiation factor subunit Rrn7): rrn7+ (wild_type, Overexpression, reporter gene assay) PMID:27902423
- tfs1 (transcription elongation factor Tfs1): tfs1delta (deletion, transcript expression level) PMID:25240800
- tra1 (SAGA complex, phosphatidylinositol pseudokinase subunit Tra1): tra1-Sctra1 (fusion_or_chimera, Not assayed or wild type, transcript expression level) PMID:31748520
- trz2 (3'-tRNA-processing endonuclease Trz2): trz2(promoter--110--54,G-102C,T-99A) (fusion_or_chimera, Not assayed or wild type, reporter gene assay) PMID:27902423

Further genes annotated to more specific terms (17):
- msn5 (karyopherin)
- top1 (DNA topoisomerase I)
- ape2 (aminopeptidase Ape2)
- tup11 (transcriptional corepressor Tup11)
- cir2 (electron transfer flavoprotein-ubiquinone oxidoreductase)
- frp1 (Fe(3+)-chelate reductase Frp1)
- pac1 (double-strand-specific ribonuclease Pac1)
- cut14 (condensin complex SMC subunit Smc2)
- rad25 (14-3-3 protein Rad25)
- pht1 (histone H2A.Z-like protein Pht1)
- sty1 (mitogen-activated protein kinase Sty1)
- ani1 (FKBP-type peptidyl-prolyl cis-trans isomerase)
- tup12 (transcriptional corepressor Tup12)
- rep2 (transcriptional activator MBF subunit Rep2)
- php5 (CCAAT-binding factor complex histone fold subunit Php5)
- uvi15 (tail anchored plasma membrane protein Uvi15)
- sdh1 (succinate dehydrogenase Sdh1)

Phenotype: normal transcription during vegetative growth
A cellular process phenotype observed in the vegetative growth phase of the life cycle in which transcription occurs to is normal (i.e. indistinguishable from wild type) in extent, timing, start or termination site, etc. All genes, or a specific subset of genes, may be measured.
Identifier: FYPO:0001855
Synonyms: normal transcription, DNA-dependent, during vegetative growth
Parent terms: is a transcription phenotype during vegetative growth; is a normal cellular process during vegetative growth; is a nucleic acid metabolism phenotype during vegetative growth; is a normal transcription
Child terms with annotated genes: normal transcription during iron starvation (1); normal transcription during cellular response to iron (3); normal transcription during cellular response to calcium ion (5); normal transcription during cellular response to UV (2); normal rRNA transcription (2); normal transcription during cellular response to heat (1); normal transcription from MCB promoter (2); normal transcription during cellular response to hydroxyurea (1); normal transcription from STREP promoter (2)
